Organism: Canis lupus familiaris
Source: Gene Ontology annotations
Aspect: molecular function
Evidence codes: IBA biological aspect of ancestor; IEA electronic annotation

Genes annotated directly (3):
- CLP1 (cleavage factor polyribonucleotide kinase subunit 1): enables, IEA
- NOL9 (nucleolar protein 9): enables, IEA
- PNKP (polynucleotide kinase 3'-phosphatase): enables, IEA; IBA

GO term: ATP-dependent polydeoxyribonucleotide 5'-hydroxyl-kinase activity
Catalysis of the reaction: ATP + 5'-dephospho-DNA = ADP + 5'-phospho-DNA.
Identifier: GO:0046404
Synonyms: ATP-dependent DNA kinase activity
Parent terms: is a ATP-dependent polynucleotide 5'-hydroxyl-kinase activity
